microRNA set: PISD
Species: Homo sapiens
Database: miEAA, NPInter mature

microRNAs (50):
- hsa-miR-3126-3p
- hsa-miR-30a-3p
- hsa-miR-612
- hsa-miR-891b
- hsa-miR-15b-3p
- hsa-miR-219a-1-3p
- hsa-miR-539-5p
- hsa-miR-504-5p
- hsa-miR-1914-3p
- hsa-miR-892a
- hsa-miR-324-3p
- hsa-miR-205-3p
- hsa-miR-520d-3p
- hsa-miR-497-3p
- hsa-miR-1302
- hsa-miR-27a-3p
- hsa-miR-505-3p
- hsa-miR-433-3p
- hsa-miR-135b-3p
- hsa-miR-4318
- hsa-miR-1291
- hsa-miR-429
- hsa-miR-524-3p
- hsa-miR-200c-3p
- hsa-miR-487a-3p
- hsa-miR-218-1-3p
- hsa-miR-1915-3p
- hsa-miR-195-3p
- hsa-miR-3065-3p
- hsa-miR-154-3p
- hsa-miR-2355-5p
- hsa-miR-1205
- hsa-miR-582-3p
- hsa-miR-1976
- hsa-miR-424-3p
- hsa-miR-16-1-3p
- hsa-miR-27b-3p
- hsa-miR-4298
- hsa-miR-300
- hsa-miR-653-5p
- hsa-miR-6838-5p
- hsa-miR-548c-3p
- hsa-miR-15a-3p
- hsa-miR-200b-3p
- hsa-miR-30e-3p
- hsa-miR-381-3p
- hsa-miR-485-3p
- hsa-miR-4269
- hsa-miR-1283
- hsa-miR-3201
